# nerve maturation

Organism: Drosophila melanogaster
Source: Gene Ontology annotations
Aspect: biological process
Evidence codes: IEA electronic annotation; IMP mutant phenotype

A developmental process, independent of morphogenetic (shape) change, that is required for a nerve to attain its fully functional state.

Genes annotated directly (3):
- Cont (Contactin): involved in, IMP PMID:16554482; IEA
- Nrg (Neuroglian): involved in, IMP PMID:16554482; IEA
- Nrx-IV (Neurexin IV): involved in, IMP PMID:16554482

Identifier: GO:0021682
Parent terms: is a anatomical structure maturation; part of nerve development
